Organism: Mus musculus
Source: Gene Ontology annotations
Aspect: biological process
Evidence codes: IMP mutant phenotype; ISS sequence or structural similarity

Genes annotated directly (2):
- Hmox2 (heme oxygenase 2): acts upstream of or within, ISS PMID:35714613
- Slco2b1 (solute carrier organic anion transporter family, member 2b1): acts upstream of or within, IMP PMID:35714613

GO term: cellular response to iron ion starvation
Any process that results in a change in state or activity of a cell (in terms of movement, secretion, enzyme production, gene expression, etc.) as a result of deprivation of iron ions.
Identifier: GO:0010106
Parent terms: is a cellular response to starvation; part of intracellular iron ion homeostasis
